Organism: Homo sapiens
Source: Alliance of Genome Resources disease annotations
Evidence codes: IAGP association of genotype and phenotype; IEA electronic annotation

Associated genes (2):
- ATG16L1 (autophagy related 16 like 1): implicated, IAGP | implicated via orthology, IEA based on Atg16 (Dme), Atg16l1 (Mmu)
- ATG16L2 (autophagy related 16 like 2): implicated via orthology, IEA based on Atg16 (Dme)

Disease: inflammatory bowel disease 10
An inflammatory bowel disease that has material basis in variation in the ATG16L1 gene on chromosome 2q37.
Identifier: DOID:0110885
Synonyms: ATG16L1-RELATED CONDITION; IBD10; inflammatory bowel disease (Crohn disease) 10
Parent terms: is a monogenic disease; is a inflammatory bowel disease
